# BIOCARTA_TNFR2_PATHWAY

Organism: Mus musculus
Source: MSigDB 2026.2.Mm, BioCarta pathways

TNFR2 Signaling Pathway. TNFR2 is the receptor for the 171 amino acid 19 kD TNF(beta) (a.k.a. lymphotoxin). TNF(beta) is produced by activated lymphocytes and can be cytotoxic to many tumor and other cells. In neutrophils, endothelial cells and osteoclasts TNF(beta) can lead to activation while in many other cell types it can lead to increased expression of MHC and adhesion molecules.

Members (17):
Chuk, Dusp1, Elp1, Ikbkb, Ikbkg, Map3k1, Map3k14, Nfkb1, Nfkbia, Rela, Ripk1, Tank, Tnfaip3, Tnfrsf1b, Traf1, Traf2, Traf3
